autosomal recessive limb-girdle muscular dystrophy type 2T
Drosophila melanogaster, Alliance of Genome Resources disease annotations

An autosomal recessive limb-girdle muscular dystrophy that has material basis in homozygous or compound heterozygous mutation in the GMPPB gene encoding the beta subunit of GDP-mannose pyrophosphorylase on chromosome 3p21.

Identifier: DOID:0110294
Synonyms: LGMD2T; MDDGC14; muscular dystrophy-dystroglycanopathy (limb-girdle) type C14; muscular dystrophy-dystroglycanopathy limb-girdle GMPPB-related; muscular dystrophy limb-girdle type 2T
Parent terms: is a autosomal recessive limb-girdle muscular dystrophy
Evidence codes: IEA electronic annotation

Associated genes (1):
- Gmppb (GDP-mannose pyrophosphorylase B): implicated via orthology, IEA based on GMPPB (Hsa)
